# regulation of nucleus size

Organism: Macaca mulatta
Source: Gene Ontology annotations
Aspect: biological process
Evidence codes: IEA electronic annotation

Any process that modulates the size of the nucleus.

Genes annotated directly (1):
- HP1BP3 (heterochromatin protein 1 binding protein 3): involved in, IEA

Identifier: GO:0097298
Synonyms: regulation of nuclear size; regulation of nuclear volume
Parent terms: is a regulation of cellular component size
